Gene set: blastopore
Species: Caenorhabditis elegans
Database: WormEnrichr library Anatomy AutoRIF Predicted zscore
Set type: genes predicted for the term from their co-expression with genes already linked to it

Genes (200):
afd-1, agr-1, alg-1, arrd-4, ast-1, atf-2, atf-6, bath-38, baz-2, bbs-9, bed-2, bet-2, C05E11.3, C06A6.2, C06B8.7, C08F1.11, C11H1.7, C16H3.3, C17G1.5, C44H9.7, C52B9.8, cam-1, cbp-1, cdc-25.2, cdh-3,
cdh-4, cdh-9, ced-11, ceh-20, ceh-22, ceh-30, ceh-34, ceh-48, ceh-58, ceh-6, cfz-2, chd-3, chd-7, che-2, chts-1, cnt-2, coh-1, col-121, crb-1, cst-1, cutl-28, cwn-2, daf-19, ddr-2, dep-1,
dex-1, dgn-1, din-1, dip-2, dma-1, dmd-4, dpy-21, dpy-22, dpy-27, dsh-1, dyf-7, ebax-1, EEED8.15, efn-4, egl-30, egl-46, elt-6, epc-1, eri-12, eya-1, F13E9.11, F14B4.1, F18A11.2, F20C5.6, F33G12.6,
F35D2.3, F38B6.6, F46H5.4, F47G4.4, F52G3.1, F53B3.5, F58H1.5, F59B2.8, F59C12.3, faxc-1, fbxb-101, fkb-7, flcn-1, fmi-1, fox-1, gei-4, gldi-4, gogo-1, grdn-1, hbl-1, hmg-1.2, hmr-1, hpk-1, ifa-3, igcm-3,
igcm-4, ina-1, inx-3, jmjd-3.1, K01A2.3, K02E7.5, K09F5.6, kal-1, lam-3, ldb-1, let-19, let-418, let-526, lgl-1, lim-7, lin-66, lrch-1, lron-11, mab-20, madd-2, magi-1, mbk-2, mec-8, mel-11, mig-10,
mig-15, mig-2, mig-38, miz-1, mks-3, mls-2, mps-2, nab-1, ncam-1, ncx-3, nlr-1, nra-3, nsy-4, pbrm-1, pha-4, pkn-1, plx-2, pros-1, ptp-3, ptr-25, ptrn-1, pxd-1, R02D5.1, rabr-1, rga-2,
rhgf-2, rig-1, rig-5, rsf-1, sax-3, scpl-3, sdn-1, set-16, set-19, set-20, sfrp-1, skr-21, sox-2, spat-3, spc-1, sto-1, sup-37, swsn-4, syd-2, syd-9, syg-2, T09B4.5, T10B5.4, T26C12.3, tag-275,
tbb-4, tbx-2, ten-1, toca-1, tol-1, tsp-17, ttyh-1, twf-2, ugt-50, unc-115, unc-3, unc-5, unc-62, unc-70, unc-84, unc-86, vab-3, W03G11.4, W04A8.4, Y110A2AL.4, Y71A12B.18, zag-1, zig-10, ZK287.1, ZK512.1
